microRNA set: Pulmonary Fibrosis
Species: Homo sapiens
Database: miEAA, miRWalk Diseases mature

microRNAs (1):
- hsa-let-7d-5p
